diazoxide BOSS
Homo sapiens, Enrichr library DSigDB

Set type: genes related to a drug: targets, kinase assay hits, perturbation signatures and literature links
Resource: http://tanlab.ucdenver.edu/DSigDB/DSigDBv1.0/

Genes (29):
- ABCB1 (ATP binding cassette subfamily B member 1)
- ABCC9 (ATP binding cassette subfamily C member 9)
- ATP8A2 (ATPase phospholipid transporting 8A2)
- AURKB (aurora kinase B)
- BCL2 (BCL2 apoptosis regulator)
- CASP3 (caspase 3)
- CYBB (cytochrome b-245 beta chain)
- CYCS (cytochrome c, somatic)
- CYP1A2 (cytochrome P450 family 1 subfamily A member 2)
- CYP2D6 (cytochrome P450 family 2 subfamily D member 6 (gene/pseudogene))
- DECR1 (2,4-dienoyl-CoA reductase 1)
- EDN1 (endothelin 1)
- EHMT2 (euchromatic histone lysine methyltransferase 2)
- EPHB2 (EPH receptor B2)
- GCG (glucagon)
- GCK (glucokinase)
- GJA1 (gap junction protein alpha 1)
- GRID1 (glutamate ionotropic receptor delta type subunit 1)
- HADHA (hydroxyacyl-CoA dehydrogenase trifunctional multienzyme complex subunit alpha)
- HNF4A (hepatocyte nuclear factor 4 alpha)
- INS (insulin)
- KCNJ11 (potassium inwardly rectifying channel subfamily J member 11)
- KCNJ8 (potassium inwardly rectifying channel subfamily J member 8)
- LDHA (lactate dehydrogenase A)
- MAPK3 (mitogen-activated protein kinase 3)
- MTOR (mechanistic target of rapamycin kinase)
- PRRT2 (proline rich transmembrane protein 2)
- SLC25A20 (solute carrier family 25 member 20)
- SST (somatostatin)
